congenital nongoitrous hypothyroidism 7
Rattus norvegicus, Alliance of Genome Resources disease annotations

A congenital hypothyroidism characterized by normal-to-low T4 and normal-to-high thyrotropin levels, with reduced or absent pituitary responsiveness to thyrotropin-releasing hormone that has material basis in homozygous or compound heterozygous mutation in the TRHR gene on chromosome 8q23.1.

Identifier: DOID:0111836
Synonyms: central hypothyroidism due to TRH receptor deficiency; CHNG7; generalized thyrotropin-releasing hormone resistance; resistance to thyrotropin-releasing hormone syndrome; TRH resistance syndrome; TRHR-RELATED CONDITION
Parent terms: is a autosomal recessive disease; is a Congenital Nongoitrous Hypothyroidism
Evidence codes: IEA electronic annotation

Associated genes (1):
- Trhr (thyrotropin releasing hormone receptor): implicated via orthology, IEA based on TRHR (Hsa)
